Organism: Homo sapiens
Source: GTRD 20.06 (part 1 of 3)
Method: at least one ChIP-seq meta-cluster of the factor in the promoter, -1000 to +100 bp from the transcription start site

Bound genes (7374):
PHKA2, ARID1B, SYNJ1, HNRNPH1, LRRC8D, COBLL1, AC005332.4, COP1, H2BC21, TTC21B, SLC38A6, ENSG00000260018, PDZD2, POLR2D, ENSG00000205794, AGK, ENSG00000250770, KLK2, NABP2, CDC27, AL139124.1, NSFL1C, BNIP1, STRBP, SLC25A20,
IQCE, ATP2A3, DHDDS, MED9, CCNYL6, SNX14, LANCL2, AC010198.1, SUN2, SMG9, RBM7, SOS1, CC2D1A, GPCPD1, CCDC144NL, ALG1L9P, ENSG00000238049, DPY19L3-DT, BMP1, CGGBP1, ENSG00000279086, LINC00667, PPT2, EFCAB5, SLC39A13,
CYP2W1, DUSP3, RILPL1, ANPEP, HEATR5A-DT, AC022098.4, CAMSAP1, DCUN1D3, ADAT2, NDUFA11, RPL36A-HNRNPH2, LPIN3, SPAG1, HS3ST5, C9, VILL, ENSG00000255139, PDE4DIPP6, MDH1, MIS18BP1, ENSG00000233509, KRT80, PAQR3, AL513314.1, ENSG00000254363,
HEMGN, RNU4-1, STK4, BRIP1, AC142472.1, ZNF461, SLC9D1, APOL4, REX1BD, ARHGAP4, PRKCSH, POLE, ENSG00000271855, WDR27, G6PC3, EIF2B4, DNAJB2, CNOT12, SCARNA2, VPS26B, IGSF1, PET117, ELMO1, TAP2, NEK1,
SLC25A13, ZNF398, TOB1, MPLKIP, ELN-AS1, ATR, NCOA3, LDC1P, DEPDC1, NKIRAS1, SNORD104, MMRN2, LRIG3, SREK1, SSR1, PRDM10-DT, ENSG00000282870, BRD4, SUGP2, CHMP7, RPL37A, MTR, UBE2B, TOM1L2, RTN4,
MTERF2, PIP5KL1, WNT10A, ELOVL1, YIF1B, ABCE1, USP42, MCRIP1, SHPRH, BLM, PISD, PPP3CB-AS1, ALDH5A1, HACD3, ANP32A, SCRIB, STK17B, NRAV, ZNF616, POLD2, BZW1, ENSG00000235102, TYRO3, LINC00240, CEP85,
PGAM5, SEZ6, NOB1, LMF2, APOE, GNPDA1, ATN1, SUGT1-DT, TCP11L2, STOML1, NDUFAF1, CAPN12, DNM1L, ELL, PDE4A, DCDC1, SCAI, ENSG00000259700, G6PD, CSRNP2, AL390066.1, PEMT, SKAP2, CHAMP1, CCDC138,
CAPN2, SLC23A1, BAHD1, ENSG00000272172, TEX261, BRAF, PDCD1, SUCLA2-AS1, ALDOA, PRMT5-DT, RNF207, WDR11-DT, RNASE4, PLPBP, TAF1C, TIPE2, ENSG00000257221, CRK, EIF3J, TAF5, GNG8, RAB31, NEIL1, PLEKHA8, MRPS23,
AC093523.1, MAP3K6, VSNL1, RNU6-169P, PKN3, NDUFA8, CETN3, THOP1, TFRC, PTPDC1, LINC01569, SOD2, MVB12A, BNIP2, TIMM9, AC008667.4, PMS2P4, ZNF394, NUP93-DT, NCSTN, FRS2, INAFM1, TFDP1, COXFA4, E4F1,
SNX33, ENSG00000277112, RNF146, ANKRD17-DT, ENSG00000225880, SMARCD3, SERPINB6, ZDHHC2, RMDN3, MARK4, COCH, CLN6, EPB41L4B, SLC12A4, KCTD20, AMD1, TAB2, ENSG00000249650, ENSG00000243280, IDH3B, ENSG00000236617, P4HTM, UBE2F, CDK13, FZD4-DT,
NOS3, MBD2, CENPK, CWC27, AL353708.1, AP3B2, AC009126.1, MC3R, PANK1, SEPTIN7P2, DYRK3, SPI1, ADAP1, SLC35E4, PPP6R1, ZNF444, SLC10A3, RNF217, DBNL, LEAP2, LIN28B, ENSG00000213087, CREBZF, DYNLT2, SLC5A3,
DAZAP1, C1orf50, CTRL, RUMY1, DDIT4, MALT1, FASTKD4, ENSG00000268163, CASK, MAP7D1, GADD45B, AL358790.1, ZSCAN12, ENSG00000231764, SPCS1, LRRC40, RNU6-481P, LINC01779, MTCH2, BUB1B, KLHDC8B, GNB1-DT, CXXC5, ARHGEF39, ARF5,
METRN, KLF3, ENSG00000233825, HMGN1, AL137856.1, RNF139, KPTN, EME2, FNDC3B, ENSG00000229947, FAM3C, UBE2V1P4, LINC02226, NOXO1, YARS1, SUPT6H, YOD1, MARCHF6, ZFP37, ENSG00000255966, CDKN1C, DPY19L4, NAB2, AP001160.3, ENSG00000249898,
CC2D1B, EP400P1, PLD1, HOMER1, MIR302D, SRSF8, WDR89, ELOC, ENSG00000228340, CDK18, PRKRIP1, TRIB1, DNAJC7, RAP1GAP, HUWE1, AL109945.1, LSG1, KCTD21, PPP1R18, CCDC47, HERPUD2-AS1, FAH, GNAT2, HOXA4, PRKACA,
MRPL21, ZNF581, SLC25A3, SAMD4A, ENSG00000272277, MISO1, SCRN3, ZBED4, MAF1, TRAPPC5, AP004609.1, ZNHIT1, RAI14, LOC105372295, ORMDL3, MIR3178, SEMA4B, ECE2, PIERCE2, MGST1, BAIAP2L2, ENSG00000260498, BLVRA, PIM2, ELOA-AS1,
RLF, TBX21, DYM, ADAMTS9, ZFAT, MRFAP1L2, ENSG00000279742, SMG1, ENSG00000261439, FZD1, ENSG00000234233, ZBTB33, CSE1L-DT, GTF2H4, USP2-AS1, LINC02193, ENSG00000248235, AC013546.1, SLC4A2, UQCC4, MIR4453HG, TNRC18, AL080276.2, ENSG00000270798, ENSG00000237753,
RAI1, ITGB1, PSMG3, SUGP1, ENSG00000255121, ECI1, ITGA2B, ANKRD12, ECH1, TOR3A, AC126773.3, LINC02282, AC093512.1, AC242426.2, ENSG00000273269, ENSG00000253819, HACL2, CYTH1, AC114956.3, ENSG00000248925, AC136475.5, B3GALT9, MTHFD2, AL592164.1, GBA1,
KRTAP4-2, PRRG2, ENSG00000250264, PTPRA, GTF3C5, ANXA4, ENSG00000260101, AC024267.6, ANKRD2, ENSG00000274647, FLJ33534, C1orf174, ELAPOR1, ANO10, SGK3, METTL2B, LINC00620, FAM228B, COG8, VAMP3, PLEKHA8P1, ENSG00000258539, PPFIBP2, ENSG00000260889, GMFG,
NSUN5, UBE3C, HPF1, CDK9, PAFAH2, EPC1, HSPB6, ENSG00000227036, DPF2, CCDC33, CT62, ACTR2, DPH1, SNF8, ENSG00000258665, TPRA1, AC023347.1, GNB1, PCNX4, BCAT1, MROH1, WDR81, GAPDH, PLSCR1, ADGRL1-AS1,
DESI1, KCNH4, INTS6, EXOSC3, PRAME, ZMAT3, EFNA3, TLCD5, DCAF5, ENSG00000272259, IFT172, HSPBP1, TFEB, TMEM230, LOC124900380, DLG1-AS1, IL1R1, ASB1, PSMD3, ENSG00000251357, PEAK3, MIR6815, TMEM70, ENSG00000250299, DHRS7C,
LASP1, GORAB, ARV1, SUPT4H1, KLHL18, PCCB, ENSG00000280351, PEX14, AP003119.3, HINFP, HYLS1, SETD5, TMT1A, TIMM10, ENSG00000270166, ENSG00000260282, B9D1, MUS81, AAMDC, TMEM82, N4BP3, ENSG00000279879, HAGH, THBS3-AS1, DHX35,
WDR31, ENSG00000254860, MEGF8, BTRC, DARS1-AS1, ZNF821, SNX9, TUBGCP3, ENSG00000223398, KCNH1, SPRYD3, BTK, SMIM14-DT, ENSG00000273345, JMJD1C-AS1, STK17A, MIR1185-1, NECAP2, MVB12B, PARP9, ABHD17B, RPL23AP7, NDUFA7, RHOG, TBC1D31,
USP27X, DNTTIP1, RN7SL605P, ENSG00000274430, BAG5, SNORD46, RNA5SP19, CDC16, SH3PXD2B, CFAP184, CCDC146, ZER1, SMYD5, SNX18, COP1P1, ENSG00000178882, MB, AP002892.2, ENSG00000272692, LRRIQ3, MRPS14, ENSG00000236269, CREB3L4, LUZP1, ENSG00000230185,
NCOA5, METTL15, SLC38A1, MRPL16, ALG10, GLI2, FAM66B, LINC00680, ENSG00000242759, SLC22A8, RPA3, POLR3C, MORN5, USP20, FBXO9, CDKN2AIP, VPS9D1, KAT8, ABHD5, KHSRP, WSB1, TRAK1, MIR142HG, SCYL2, TNPO3,
SMIM29, ENSG00000272752, RNA5SP243, NOC4L, ENSG00000259753, AL139424.1, NUDCD3, AC092431.1, ENSG00000272822, MAPKAPK5-AS1, ELFN2, HDAC6, RTEL1-TNFRSF6B, SH2D4A, RMI1, ZNF100, CHRNB2, LSS, ZBTB41, TTC31, DNAJC10, FNDC10, DICER1-AS1, LDAF1, ENSG00000245904,
NOL7, PIAS3, TM4SF1-AS1, INHA, NEK7, AC004054.1, HERC1, GNPNAT1, FAM216A, TUBGCP4, COPE, NAGPA-AS1, CKLF-CMTM1, NYAP1, ITSN2, RHOQ, GSR, JMJD8, PHOSPHO1, LTN1, FBXO31, MECR, ZFP62, TOMM40, COL4A2,
DOCK11, RNF32, NDFIP2, HOMER2, RN7SL521P, CREB3L1, LINC01498, AL136309.4, ENSG00000255513, ENSG00000269403, ENSG00000267986, STK32C, MAST4, GHITM, ZNF768, LIG4, MRPL17, PCIF1, THBS3, USP39, CBLN3, CRIP3, LARP1B, PSMB3, AL596094.1,
PIGF, WDR37, ATMIN, SLC25A51, MBLAC2, TTLL5, PSME4, ADGRG1, ACBD4, PLP2, OLA1, UBTF, THOC2, SNORA78, GRINA, KRT8, ZNF582-DT, ENSG00000249307, FAXDC2, AC015802.4, ENSG00000276089, ENSA, ENSG00000226938, SNAPC2, GOPC,
VTRNA1-3, C11orf98, AC098934.4, WRAP53, LINC02980, WNK4, ADPGK, AC007881.3, RPS27, TFAP4, ENSG00000004866, RPS15, NKIRAS2, ARHGEF1, FLVCR1-DT, PLOD2, ALDH4A1, ROBO3, ASAP1, ENSG00000233044, RAB3IL1, GTF2A1-AS1, JTB-DT, CASC3, TMEM170B,
HDGF, H2BC18, CCDC107, PRUNE1, PTPRU, DNMT3A, GSTCD, EIF4H, EIF4A2, EXOC2, CEP290, PIERCE1, BLTP3A, NPDC1, E2F6, AL160006.1, SPTLC1, AC002470.1, BSG, BSDC1, SRBD1, ENSG00000223473, FCF1, RN7SL845P, STUB1-DT,
AP001781.1, UFSP1, RTN4R, LINC03146, KDM4B, MIR4734, MIR4420, PPIF, VPS37B, HSH2D, TADA3, ENSG00000148362, ZNF175, NMB, ZNF354B, CCDC14, ENSG00000215838, LINC01347, TRAM2-AS1, AC096536.2, RPL34, JMJD4, DPP9, NSL1, AP001372.1,
ACKR1, FGF18, LYPLA2, SUDS3, STT3A-AS1, TOP2B, TOE1, MDM4, MUTYH, PEX10, COG3, ZNF614, AL023803.3, TNK2, SCN8A, C5AR1, RAB7A, ATP1B3, AGPS, MRPL45, ART4, NARF, BIN3, ATP13A1, LOC124909425,
WASL-DT, PRSS22, ROBO4, ZNF276, TRIAP1, AL031587.4, VTA1, ATP6V0A2, FASTK, ZNF609, CAB39, HSCB, EFHC1, TEF, TCFL5, TIMCC, EFNA2, SF3B6, H2AZ1, ARMC5, ERVK3-1, MAPK14, MBD6, LINC01890, SH2B1,
HNRNPAB, ST6GALNAC1, ENSG00000274086, COPB1, EEIG2, MIR3116-1, LRRC71, AC004233.2, CNIH1, COPS5, ENSG00000273106, TPRN, POLR2J, WDR11, KBTBD2, IQGAP2, TAF3, FBRS, LOC124901990, AP2B1, GPR35, LINC02395, GPAA1, LRCH4, INPPL1,
SNX5, FAM107B, ADAM10, SLMAP, ENSG00000246250, CIAO2B, ENSG00000232412, AK4, ENSG00000203761, AL583722.2, POLD1, CYP2R1, CACHD1, ENSG00000267395, SNX12, ZKSCAN2, CS, AL359711.2, RNU5B-1, APIP, MICB, NUDT3, RAB11FIP1, TENT5C-DT, MTCL2,
RNA5SP168, UBOX5, RNU4-15P, MTERF1, ENSG00000250244, ENSG00000231188, INTS15, COL27A1, NECAB3, PTEN, POLG, NDUFAB1, PRKRA, ILF2, H6PD, MORC3, PDPR, CHMP1B, JUND, AC007834.1, ENSG00000261029, H3C9P, AC092171.4, SNHG19, RWDD3-DT,
PPP2R5CP, HMMR, GIPC2, TXNRD1, RSRP1, COMMD5, PPP2R2A, S100A16, SCAMP1, C19orf67, CA13, CHURC1-FNTB, RBAK-RBAKDN, UBAP2L, ENSG00000280717, HSPE1-MOB4, ENSG00000280349, ABCB9, CUEDC1, KLC1, SEC61A1, C1orf52, ENSG00000225914, MEIS1, OTUD5,
ZNF263, PCYOX1, RNF182, CBX8, BBS5, FMNL1, BEND7, KCNJ4, ZNF536, LDAH, ENSG00000283208, ENSG00000100101, METTL8, MIR300, GLTPD2, SNRPA1, XK, MIR3187, CSAG4, DYRK4, FKBP11, STX18, DBP, AIMP2, DYNC2I1,
PPA2, TSEN15, ANKRD62, TRAPPC2L, FZR1, NDUFB7, ZDHHC8BP, RAG1, CCDC24, ADAMTSL3, MAST1, ATP5ME, SMG6, CLP1, AGBL5, IKBKG, SEC13, SUGT1P4-STRA6LP, CDC20, CTU2, ENSG00000283108, MIR3161, ENSG00000256164, ENSG00000259425, ALG5,
UCHL3, ANKMY2, AC133550.3, DUSP19, RNF4, LINC02739, ENSG00000235497, AC010761.6, AL033528.2, C17orf75, CMTR2, COX17, FGF11, AC023509.3, ACOT13, IRF2BP2, SLC66A3, TRMO, BCL2L1, MAPKAP1, RNFT1-DT, KIFC1, AJUBA, SCG5, LRRC75B,
CD320, DDX55, ENSG00000250222, SMPD2, LGALS9, KIF20B, FMR1, GRM1, SLC66A1, GLRX2, SEC24B-AS1, CAMK2G, ZFP36L2, IGFBP4, DLGAP4-AS1, VOPP1, TMBIM6, LTO1, SNORD15A, UNKL, KSR1, PLEKHA3, SIX4, USP45, SPAG4,
TRIM37, CPSF4L, AL157400.5, EXD3, TET3, ICE2, ATAD2, PLEC, RPL14, EPRS1, NR2C1, UNC13D, BICRA, RPS27L, LINC01433, AC013452.2, ROM1, CXCL12, DEF6, MEIOB, ENSG00000269961, TNRC6A, C6orf62, GFOD1, GLIS2-AS1,
RN7SL353P, PEX7, SND1, EOLA1, NEK2-DT, TRAM2, EMG1-1, CDCA5, EML3, JPT1, LRATD2, LINC02202, LINC02596, SQLE-DT, LILRB3, ENSG00000164053, PLA2G4D, ENSG00000251151, ISLR2, CHID1, VAMP7, SNORD60, PHF19, NFKBIL1, PDCL2P2,
PEF1, RPL27A, DNAJA1, BISPR, TBL2, NMRAL1, RBM18, UBE2Q1, AC067750.1, IDE, FBN3, ZNF19, NFE2L2, ENSG00000181222, HMGXB3, HERC4, CFAP119, TIMM10B, PDIK1L, CIMIP5, B3GLCT, PSCA, MAP2K1, METAP1D, TBX1,
PKMYT1, ZNF764, NOL9, RPL5P11, ENSG00000280429, TRIM47, ZNF706, ZNF892, FAM234A, CARM1, ESYT1, ANKRD26, REEP3, ENSG00000230353, LINC01260, ZKSCAN8, HUS1, C5orf22, ADAMTSL4, JRK, C11orf68, MTA3, AURKB, ABCC11, SKA1,
ENSG00000236153, CCDC86, ZNF292, ENSG00000188002, CHMP4A, KIAA1586, RRS1, SYNRG, ZNF160, TRIM33, PRICKLE1, H2AC17, UBQLN1, RNF220, GLOD5, ZAR1L, SRXN1, TUBA1A, CDKN2C, ENSG00000271002, CHCHD7, ZFYVE21, OTUD6B-AS1, ENSG00000280231, SNRPC,
RNH1, ENSG00000259132, PEX3, FGF2, CAND1, CBX5, ERG28, BEND3, ENSG00000231881, UNC45A, ENSG00000281010, KLLN, ATP5MF, STAT5B, GLIPR1L1, TAFA2, ENSG00000262879, ZFAND2A-DT, ABHD12, ARMC10, PYCR2, UBAP1L, ANKLE2, TNIP1, TMEM267,
DCAF6, ZBTB7A, TAS1R1, ENSG00000231265, VWA8, TRAPPC9, RPS6KB2, PBX1-AS1, SRP68, LINC02352, ZSCAN30, ZNF440, SLC13A3, MAFF, ENSG00000260404, RPL30, QSOX1, ERCC1, ESF1, DPY19L1, PTPN7, ENSG00000223635, ENSG00000266929, LONP2, LZIC,
MSI2, TRIM41, CDKL3, MAPKAPK3, LOC127814295, NIP7, MNAT1, MYRF, TMEM91, AC234772.2, PPARD, ZC3H10, ENSG00000279713, CEMIP, CFAP210, ENSG00000196295, ENSG00000258704, PTBP3, ARRDC1-AS1, AC136475.7, MIR5188, PRIMPOL, IQSEC1, KCTD9, BOLA3,
RBM5, P2RY6, AHNAK, RPL37, HIST1H3C, BAZ2A, LINC02593, EEF1AKMT2, UBAP1, PRPF18, ENSG00000146147, AC017104.3, ERI2, PPP1R11, ENSG00000267676, RABEPK, PRORP, SAAL1, SLC9A5, ISYNA1, AMIGO2, COQ9, LINC01132, GABRE, RPL5,
ENSG00000255823, ZSCAN26, MIR124-1HG, LYSMD1, AC087239.1, LINC01716, TFIP11-DT, TNIK, ACADS, GET3, LINC02901, SCN9A, RN7SL832P, H1-3, FNTA, ATXN2, ENSG00000231471, PRRC2B, AC021016.3, HMGB3P22, NRBP2, MED15, CLK2, AC137590.2, PLK2,
PTBP1, TM7SF3, KIF1B, ZSCAN25, COX5A, CHN2, PCBP1-AS1, NEDD4, TSC22D1, USP35, ENSG00000273724, IDH3A, SNORA68, CNPPD1, CIDECP1, RAB30, LETM1, SLC25A16, ENSG00000274322, KPNA3, FTL, ENSG00000257767, TBC1D9, DLGAP4, ENSG00000272562,
FHL2, TTC13, LILRB1, KMT5C, SMG1P5, SNX10, SLC49A3, AC128709.3, ZBED5, LOC124901405, PIGP, ATRN, LOH12CR2, ENSG00000268400, SMAD2, GPR146, NKAIN1, CES2, SLC25A46, CARMIL2, GMPPB, TTC17, ZCCHC2, LINC-PINT, RTTN,
NEURL2, TACO1, POGK, ZBTB35, SH3BP2, VPS45, CAPG, TMEM109-DT, U2SURP, AL035420.3, LINC03100, MACROH2A1, AGPS-DT, SYNGR4, EDRF1, TIMM50, ENSG00000230124, NOL12, H1-10, RPL8, RN7SKP192, BUB1, FLII, SKIC8, POLR3G,
CPSF1, TMEM242, DSP-AS1, HM13-IT1, RBM39, ENSG00000186448, COPZ2, CHRM1-AS1, HDAC11, KLF11, PRANCR, ENSG00000244239, SLC5A10, CCDC194, SLC29A1, MIRLET7IHG, LOC100996660, NEAT1, AATBC, NSUN6, GINS3, CLEC2L, MRTO4, PAAF1, SNRPE,
SNRNP25, EIF3E, GLUD1P3, CEP135, TOR1AIP1, SSH2, CD68, KNTC1, ESPNL, RPS4X, CD63, CCND1, ZMPSTE24, TMEM62, ERLEC1, POMK, AL139412.1, LSM2, KHDC1, TBC1D8, AKR1A1, DNAJC16, OPN3, HNRNPF, KCTD3,
AHCYL2, LTAP1, ENSG00000271443, TMED2, TCOF1, SLCO1A2, DLG1, LINC03009, SPAG9, EVA1B, EIF2S2, TRAF7, MIR3912, PRPF40A, MTBP, CAPNS1, C19orf12, GABBR1, CYTIP, ENSG00000272645, ADGRD2, TNPO2, TOMM34, CNOT7, KDM1A,
POLR2H, SLC25A10, BRME1, ENSG00000250910, ENSG00000200084, MIEN1, ENSG00000188280, NOL11, AC100830.2, ENSG00000226445, PCNX4-DT, ZNF362, DCUN1D5, GPHRB, AC005523.1, SLC71A2, ZNF484, MYL12B, CFAP410, PLSCR4, TNFRSF1B, ZNF606-AS1, WFDC3, KGD4, SLC37A4,
ENSG00000249590, MOB4, MRPL54, DDX11, ZFAND2B, POFUT3, PPP4R3B-DT, PPP1CB, ATP6V1G2-DDX39B, GAS2, ENSG00000267140, ENSG00000280187, ENTR1, VAMP5, DSP, PNPO, N4BP2, DUS2, AC067930.1, COMMD10, NOL4L-AS1, IKZF1, ALKBH7, U2AF2, AL138762.1,
TSFM, AC073314.1, C18orf54, SCAND1, MGME1, XPO5, XPOTP1, ANKFY1, LRBA, NOP9, MERTK, ENSG00000140650, SRARP, LURAP1, LINC02029, DDX6, E2F8, SCG3, ENSG00000224786, FDXACB1, SUGT1P4-STRA6LP-CCDC180, STUB1, NAP1L4, FEM1B, ENSG00000260729,
PDCD2, MAZ, RAP1GDS1, APEH, ARHGAP8, C10orf88, STAT5A, CCDC137P1, ACTN4, RBL1, NCOA7, CD84, ENSG00000253234, GDF5, ENSG00000235586, LARS2, ENSG00000269680, ENSG00000176124, SLC35G1, USP1, POLR2C, LSM11, AC068205.2, RALGPS1, TRMT10C,
OR7E14P, ENSG00000273155, EIF2B1, ST13, RSPH14, ENSG00000255585, FIP1L1, ENSG00000281420, RNF141, YAP1-DT, VPS13C, STYXL1, TEX46, BRAT1, AHCY, AMZ2, H2AC4, HSD17B14, BMS1P4-AGAP5, ENSG00000267314, POP5, R3HCC1, SAMMSON, ZC3HC1, KCNK1,
NIFK, CCDC169-SOHLH2, DDX5, CYB5D1, XRCC2, NOL4L-DT, EIF5B, TRUB2, ALG11, AKIRIN1, MGRN1, PTK6, CRACR2A, HMG20B, PA2G4, MBTPS2, ABHD6, PLEKHG6, PRKAB2, TUBB2A, GRK4, HAUS5, ENSG00000276784, FAIM2, DHX30,
RPTOR, ZNF781, ENSG00000197536, GTF2H3, PRKCE, CENPO, MAD2L1BP, TUBB, NBEAL2, CFAP65, NUP107, LNC-LBCS, WDR38, SGSM1, CHFR, DPY19L3, EDRF1-DT, METAP1, ITPRIPL2, AL137802.2, ENSG00000167774, IVNS1ABP, COL1A1, HOXD11, H2AC15,
RICTOR, LINC02615, YIPF3, MTMR10, GPATCH3, FBXO34-AS1, PINK1, ENSG00000228146, ENSG00000229766, CCNG2, PDCL2, LARP6, GGT1, CAPZA2, GABPB2, TKFC, HDAC5, THADA, AC006299.1, SLC28A1, HBP1, AL109614.1, SRRD, SEC22B, KIAA1549,
NNMT, IFT25, CDC123, ZNHIT6, ACOT11, MRPL49, AREL1, ENSG00000254979, KCNH2, SLC25A36, MIR4716, DDX41, PRLH, ENSG00000231840, HECTD3, SNORD55, HAUS8, COMMD1, CXorf38, MIR6853, WWC2-AS2, BMF, RWDD1, PPID, UBE2L3,
ENSG00000267699, HSPG2, ITFG2-AS1, MAML2, CHD2, EIF4G1, SFT2D2, AC114488.3, LINC00933, EXOC8, TSKU-AS1, IFT70B, RPL23AP79, GALNT7, SSR3, PNPLA7, ENSG00000261348, DCUN1D2, DMPK, HIKESHI, TMEM147-AS1, AAR2, CXXC1, FIZ1, TMEM209,
CLNS1A, EMID1, AC007639.1, LPCAT2, BICD1, RHBDD3, ENSG00000225216, NUF2, MTOR, AC093904.1, TPM4, NOCT, MCM8, TRIM27, AC104777.2, SMG8, ENSG00000237947, DMTN, PPP3R1, TMC5-AS1, SH3BP4, MIR4435-2HG, DYNLL1, GAREM1, C2CD3,
EIPR1, BRD2, ESS2, ENSG00000279166, LRRC8E, TSPAN10, VWA7, MIR5707, ACAP3, RPL13A, CLASP2, DRAM1, TRIM3, BMP2K, PPP1CC, F2RL3, TRIM65, SGSM3, TRMT5, ODC1, B3GNT4, DCLRE1B, SAR1B, TTLL4, SELENOP,
EWSR1, DICER1, MPRIP, CBFA2T3, ENO1, PRR11, PRSS30P, DCAF13, UBE2V1, MYH10, MAGEA12, ENSG00000224063, BRI3BP, BRMS1, TXLNA, SDHD, MRPL28, MCIDAS, MIR4458HG, ENSG00000229388, PHAF1, ECI2-DT, C8G, WDR4, POLH,
LIPT1, GINS4, NAA16, UBXN1, CORO1C, AL662797.1, LOC107984948, DIP2A, HYOU1, ALKBH4, PRMT2IP, FYTTD1, MIR6816, COX16, MDH2, AC010487.3, IFTAP, ENSG00000258957, MLNR, STX18-AS1, RSF1, IFT56, ENSG00000279753, INTS6L-AS1, MMUT,
LOC105370532, ENSG00000225138, RPS6, TRIP13, IL2RB, CISD1, SUGT1, KMT5A, STAMBP, CORO2A, CCDC6, ATF7IP2, CACTIN, MYL4, FZD4, MUC1, IARS1, SINHCAF, RHBDD2, MIA2-AS1, KNSTRN, NKTR, USE1, ISG20L2, ENSG00000105889,
KIAA0232, LCA5L, PRDX2, LYRM4, IKZF5, CPAMD8, TMEM183A, ENSG00000231467, ENSG00000282836, ENSG00000228801, LINC02583, ENSG00000142539, ST20-MTHFS, ENSG00000237004, HMGN3, MRPS6, ENSG00000259338, COQ8B, STAG3L5P, KRAS, HMGCL, KIAA1143, SRRM3, DAP, AFF1,
GLUD2, AC114401.1, CREBRF, MYH16, GCKR, FNIP1, AC084082.1, UBE2D1, SRP54, LTV1, ENSG00000255292, ENSG00000257839, CILP, AC254633.1, AL355001.2, DCAF16, RFESD, SRSF10, ANKRD11, SUCLA2, HMGN4, RDH13, NSD2, CCDC66, RPS8,
TANC1, SPAST, FBXO21, EPS15-AS1, LDLRAP1, ENSG00000227722, HOXD3, ENSG00000254929, MIR320A, RABGGTA, HPS5, ENSG00000228288, CA14, AC009093.4, LY6G5C, FAU, ENSG00000250938, SLC41A3, THAP4, MKS1, CD300LG, TAF8, PEX11G, REXO2, SNRNP27,
ALDH9A1, AC104123.1, ENSG00000253102, AC074044.1, PRELID1, TAX1BP1-AS1, SLC60A1, AHDC1, NCBP3, COQ7-DT, SVIP, CSK, CLN5, NDUFS2, PCM1, AGO3, DGUOK, VSIR, ABCA3, CMTR1, C18orf63, MXD4, WDHD1, MUCL3, H2BC26,
KPNB1, ENSG00000197912, TMEM135, LGMN, MRPS2, C6orf89, LCN2, ABHD14A, AL358933.1, PPP2CB, ZNF268, NOP58, TOP3B, SLC25A45, RPS2, PLA2G12A, PPP1R3B, THAP7-AS1, IMPDH2, ZNF644, PCBP4, AC010336.1, GBX1, PTPN3, ENSG00000275645,
AC008878.3, AC245052.1, ENSG00000273004, BANF1, OTUD6B, MEX3C, ENY2, LYRM1, PIK3CA-DT, LFNG, RNF227, TEX2, CHST11, CEP83-DT, GPATCH4, ENSG00000265313, EBLN3P, NCAPH, PRMT9, TSHZ1, ZNF704, EXOSC10, LRRC37B, SLC25A48, SH3BP1,
GLIS3, ENSG00000239899, MIER2, HCP5, PTS, ROCK2, PCSK4, RPL18, ATF3, ZFAS1, AC137936.1, ITPRIP, DCLRE1A, HNRNPU, ENSG00000273432, SCAANT1, ENSG00000272693, DDX39B-AS1, CARD8-AS1, CPLANE2, C3orf38, VHL, DHRS3, VPS37A, PSMB1,
RBPJ, HYCC2, VRK1, CIT, UIMC1, AC002310.4, ENSG00000249189, ZNF205, MEGF9, ENSG00000270299, SNORA13, RPL13, JAG2, PDK3, TASOR, ATP6V0E2, CEBPZOS, NIPSNAP2, P4HB, SPSB1, ZNF569, CGB7, EED, AC117394.2, PCGF1,
RASSF5, ZNF501, DMAP1, MIR557, ENSG00000260249, ANKRD19P, OTUD7B, NME4, TTYH2, CLUL1, TTC24, FASTKD3, MTNAP1, ZBTB32, RBM15B, WDR33, ENSG00000260234, DCTN2, TTC6, NIBAN2, AL356652.1, PRKG1-AS1, PAQR4, RFT1, MYCL,
APPL2, BCAR3, ENSG00000261886, MYH9, MIR4505, DPF3, PET100, DNPH1, PCSK9, ENSG00000235910, MPHOSPH9, NCKAP5L, FBXO42, TINCR, GNAS, ASGR2, AC099524.1, FCER2, GOLGA1, TACC3, DLEU2, THOC1, RAMP1, PPM1F, ENSG00000258924,
NSG2, SLAIN2, AC091212.1, ZNF664, NR1H2, CYP51A1-AS1, FAHD1, KIFBP, CKS1B, MCM2, AP000915.2, CSKMT, IPO4, RUSF1, STMN1, PABIR3, PRMT2, GCATP1, ACTG1, UPK3A, MCF2L2, ENSG00000273217, GPSM3, CBX1, MRNIP,
DPYSL2, DPP3, MIF4GD-DT, SRPK1, CRIPT, TPGS1, MRPS27, ENSG00000246560, ASNSD1, NFIL3, API5, MANEAL, NBPF9, THRAP3, SDCBP, NUDT18, ANKRD11-AS2, FHAD1, RASGRF1, EMC1-AS1, ZBTB4, TNFSF9, VEZT, DRC8, MCM3AP-AS1,
NUP37, CHMP2A, GNL3, TMEM198, EIF3D, ELP2, PIGL, SDSL, RN7SL356P, AL445248.1, ABCD3, SCN4B, AC008572.1, CEP72, PHF21A, GLA, GLOD4, LRRC37A5P, TEDC1, AL358613.2, TATDN3, ENSG00000235701, SRP9, AC018766.1, SRGAP2,
GSTP1, DNHD1, DNAJC2, SMAD3-AS1, ERAP1, ENSG00000224680, AC025048.1, GALNT10, CIROZ, MMADHC, CETN1, ENSG00000237945, HSD11B1-AS1, FBXL12, UQCC1, AC135048.3, BTBD1, ENSG00000249216, LAS1L, ENSG00000233270, AC016738.1, ENSG00000279014, TMEM126A, CCL25, E2F4,
WDR20, TP53BP2, RUFY1, RNA5SP443, TLL2, AL645939.4, CALB2, ENSG00000247317, ENSG00000255254, YAF2, CDKN1A, MCRS1, HID1, ZSCAN9, AC079949.1, IGLV1-51, MCAT, UQCRH, SPG11, MIR4659B, GRAMD1A, RPS21-DT, SEC14L2, SZRD1, ENSG00000262587,
HNRNPK, RPS10-NUDT3, LOC124904478, PPP1R3E, GRAMD1C, UGDH, PAK2, CBFB, ZNF852, CACNB1, AP4B1, ANO6, ENSG00000229970, NDOR1, ENSG00000273154, MIR4706, DYRK3-AS1, POMGNT1, QPRT, CCNQ, SNRK, HOXB9, PPOX, DAPK2, AMMECR1,
PGP, SCTR-AS1, VMA12, ENSG00000213228, ARL4A, MIR6821, AC064807.3, ARHGAP24, TPH2, B2M, LANCL1, NPRL3, RBFOX2, CLPB, ENSG00000238132, KCNQ2, SYT17, SNX29P2, LOC124900316, UBE2M, ENSG00000265888, STRN4, METTL9, TMEM64, MAGOH-DT,
NEMF, DIO3OS, ZNF518A, CEP76, DARS2, H4C4, ZFTRAF1, CDK5RAP3, RRM2, MIS18A, MFN2, ZNF862, PTTG1IP, C21orf91, ENSG00000220347, SF1, WDR46, OIP5-AS1, ENSG00000272162, CUL1, RN7SL3, INO80C, LOC105371789, FRG1CP, ECEL1P2,
ALG14, AC121761.2, ZNF772, ATP1B1, ZNF638, ZNF280D, CNBP, EPHX1, ENSG00000259580, AL023806.1, PER1, AC022511.1, TCEA2, ENKUR, POLD3, PSMD6, LIMS1, EPM2A-DT, CHML, EMP3, AC243585.2, HSF4, GRSF1, UBE3D, TECPR2,
UROD, NKD1, TBL3, SARS2, SDC3, TRMT1L, H4C12, AC020910.5, FMO5, MRPL58, RABGGTB, USP28, POFUT1, PPP1R35, STX16-NPEPL1, ENSG00000235944, SERPINI1, QKI, RAB32, ENSG00000267396, LINC01451, EIF2AK4, DIP2B, ADCY7, UBA52,
CRIP1, TMEM208, AC078802.1, TGOLN2, TMEM164, ZNF3, CCNA2, MTMR4, PSRC1, TEKT5, WWC2, IRF9, SLC67A2, ZNF343, AC015802.3, ENSG00000226912, CAAP1, KCP, PJVK, MIR933, EXOSC9, SOCS1, PARP1, IBA57-DT, LINC02324,
AGA, STX10, DAB1, HUNK, CTTNBP2NL, H4C8, MYO18A, RCAN3, FANCI, ENG, MIR3678, MINDY2-DT, NBPF25P, FRG1HP, ITGB1-DT, ATP6V0E2-AS1, AFG1L, KCNK12, DUX4L18, SF3A2, ACOT7, FAN1, HDDC2, FBXW5, MICA,
ESYT2, CELF3, MEAF6, MFF-DT, UTP4, AKAP1-DT, ANKS6, QTRT1, HAUS4, DNAH12, MRPL9, PKN1, TMEM14B-DT, CCDC127, FAABTP, MRTFB, ABT1, SRCIN1, ATF7IP, RBM45, ZNF799, COIL, CDC42, TBX18, SNHG5,
PHB2, MECOM, ANAPC2, AL008718.2, PRECSIT, AIG1, SMOX, TET1, RRP15, MTRES1, RPGR, SPDL1, CCNC, SSNA1, LINC00479, DNAJC21, SMG7, JMJD6, CCT7, ENSG00000236021, RPL38, CPNE1, MOSPD3, CHSY1, ITPR1-DT,
AC051619.8, C4BPB, SFTA2, ENSG00000275693, TCTN2, METTL4, SEC14L1, TENT4B, CUL4A, CRTC1, ENSG00000255568, KLHL36, YIPF2, ZNF384, TAL1, CITED2, TVP23C-CDRT4, PHGDH, AP002478.2, STT3B, ASTN2, LINC03008, ENSG00000254441, HEXA, NAA20,
GMFB, APOL2, ZBTB34, MZT2B, ENSG00000279886, NUCKS1, ATP2B1, JTB, COPS7A, SMAD4, AC015912.3, RPS6KL1, VPS8, LOC105373496, ZNF684, GATAD2A, ACADSB, RAB35-AS1, NEK8, AC013394.1, NPL, RNF166, ENSG00000267740, ZNF585B, TRAF4

Factor: ZKSCAN1 (zinc finger with KRAB and SCAN domains 1)
